Organism: Homo sapiens
Source: miEAA, miRWalk GO mature

microRNAs (126):
- hsa-let-7a-5p
- hsa-let-7b-5p
- hsa-let-7c-5p
- hsa-let-7e-5p
- hsa-let-7i
- hsa-let-7i-5p
- hsa-miR-1-3p
- hsa-miR-100-5p
- hsa-miR-101-3p
- hsa-miR-103a-3p
- hsa-miR-106a-5p
- hsa-miR-106b-5p
- hsa-miR-10a-5p
- hsa-miR-10b-5p
- hsa-miR-122-5p
- hsa-miR-1226-3p
- hsa-miR-1229-3p
- hsa-miR-124-3p
- hsa-miR-125a-5p
- hsa-miR-125b-5p
- hsa-miR-1260b
- hsa-miR-128-3p
- hsa-miR-1301-3p
- hsa-miR-130b-3p
- hsa-miR-132-3p
- hsa-miR-134-5p
- hsa-miR-137-3p
- hsa-miR-138-5p
- hsa-miR-142-3p
- hsa-miR-143-3p
- hsa-miR-146a-5p
- hsa-miR-146b-5p
- hsa-miR-148a-3p
- hsa-miR-148b-3p
- hsa-miR-149-5p
- hsa-miR-155-5p
- hsa-miR-15a-5p
- hsa-miR-15b-5p
- hsa-miR-16-5p
- hsa-miR-17-3p
- hsa-miR-17-5p
- hsa-miR-181a-5p
- hsa-miR-181b-5p
- hsa-miR-181c-5p
- hsa-miR-181d-5p
- hsa-miR-183-5p
- hsa-miR-186-5p
- hsa-miR-18a-3p
- hsa-miR-18a-5p
- hsa-miR-1908-5p
- hsa-miR-192-5p
- hsa-miR-193b-3p
- hsa-miR-196a-5p
- hsa-miR-196b-5p
- hsa-miR-199a-5p
- hsa-miR-204-5p
- hsa-miR-205-5p
- hsa-miR-21-5p
- hsa-miR-210-3p
- hsa-miR-215-5p
- hsa-miR-216a-5p
- hsa-miR-217-5p
- hsa-miR-219a-5p
- hsa-miR-221-3p
- hsa-miR-222-3p
- hsa-miR-224-5p
- hsa-miR-23b-3p
- hsa-miR-24-3p
- hsa-miR-26a-5p
- hsa-miR-26b-5p
- hsa-miR-28-3p
- hsa-miR-28-5p
- hsa-miR-296-3p
- hsa-miR-30a-5p
- hsa-miR-30c-5p
- hsa-miR-30e-5p
- hsa-miR-32-5p
- hsa-miR-320a-3p
- hsa-miR-320c
- hsa-miR-331-3p
- hsa-miR-335-5p
- hsa-miR-338-3p
- hsa-miR-339-5p
- hsa-miR-340-5p
- hsa-miR-345-5p
- hsa-miR-34a-5p
- hsa-miR-361-5p
- hsa-miR-373-3p
- hsa-miR-375-3p
- hsa-miR-378a-3p
- hsa-miR-378a-5p
- hsa-miR-383-5p
- hsa-miR-3934-5p
- hsa-miR-423-3p
- hsa-miR-423-5p
- hsa-miR-424-5p
- hsa-miR-425-5p
- hsa-miR-449a
- hsa-miR-449b-5p
- hsa-miR-451a
- hsa-miR-484
- hsa-miR-497-5p
- hsa-miR-504-5p
- hsa-miR-521
- hsa-miR-550a-5p
- hsa-miR-562
- hsa-miR-590-3p
- hsa-miR-615-3p
- hsa-miR-632
- hsa-miR-652-3p
- hsa-miR-7-5p
- hsa-miR-708-5p
- hsa-miR-744-5p
- hsa-miR-760
- hsa-miR-766-3p
- hsa-miR-877-5p
- hsa-miR-9-5p
- hsa-miR-92a-3p
- hsa-miR-92b-3p
- hsa-miR-93-3p
- hsa-miR-93-5p
- hsa-miR-940
- hsa-miR-96-5p
- hsa-miR-98-5p
- hsa-miR-99a-5p
- hsa-miR-99b-3p

microRNA set: GO0006979 response to oxidative stress
